ZNF350 (zinc finger protein 350)
Homo sapiens, ChEA3 tissue library, all tissues

Content: genes co-expressed with the factor in samples of this tissue

Co-expressed genes (300):
RP11-18B3.3, CBX3P5, TCEANC, DDX3Y, LRRC63, AC096921.2, RPL7P24, SEPTIN14P19, CRACR2A, ZNF137P, CD83, SYT6, RPL5P16, AC012354.8, CLEC4C, CASP2, CDK2AP2P2, TRMT10B, NPHP3, STRC, RP11-272L13.4, ZNF468, NPAP1, CRBN, TRMO,
ZIK1, CABP4, RBM23, RP11-347H15.3, RP11-744K17.8, B3GALNT1P1, TESMIN, LDHAP2, SDCBPP2, CDCA4P4, RP11-383G6.4, FCGR1CP, DAZAP2, RPL23AP31, RP11-481H12.1, ARGFXP2, OTUD1, ZCWPW2, OTULIN, RP11-720N19.1, RPL23AP51, BTN3A1, USHBP1, ZNF426, ELF1,
ZNF141, RP11-757H14.2, TRIM73, BLOC1S3, OR7D2, ARMCX5, RP11-402J7.2, CRX, RP11-435F17.3, RP11-288E14.2, DRG1, NMD3P1, RP11-767N6.2, ST8SIA4, REL, ANAPC15, TRA2A, RPL7P12, MORC1, TRBV28, RP11-15G8.1, RNF144B, MKRN9P, CLK1, PRDM2,
ZNF101, STARD9, RP11-111F16.2, SH3GL1P1, RAB33B, OR51J1, C2orf92, FARS2, C1orf167, HRH4, ZNF451, LHFPL5, KLRF2, H2BC19P, ZMYM6, ODR4, CLEC2B, IFRD1, FFAR4, ZC3H7A, PKD1L2, FCGR1BP, AP006285.1, AP006285.2, RP11-64K7.1,
TUT7, RPL3P5, BEAN1, SPATA1, H3-3B, FHIT, TCP11L2, CTD-2165H16.3, RP11-345J4.5, CTD-2568A17.1, ZNF124, PCDHGA8, CDC23, RPL21P107, USPL1, SMIM31, ZFX, RP11-500M8.7, FANCB, PMPCB, TCF23, IFNW1, RP11-382D8.5, C6orf62, MRPL35P3,
RP11-44F14.1, AP4S1, RGPD2, MDM4, RP1-228P16.7, EXOC3L2, SLC25A5P4, BCL10, AC156455.2, PGBD4P1, ENPP7P1, CCL28, TAOK3, RP11-295P9.2, AEBP2, FAM151B, RP11-123C21.2, ANAPC4, WDR89, HCAR1, PPIEL, LLPH, C2orf81, RP11-627K11.3, SPACA7,
POLN, RP11-85G20.1, STEEP1, DNAJC24, HNRNPA1P74, OPRD1, RP3-382I10.7, DDX10, RP11-386I23.1, BLZF1, C4orf17, STOML1, PRR34, H1-12P, GGNBP1, PUS10, TMEM35B, ZNF713, ATP7A, CEACAM22P, CFAP97D1, ATOSA, EEF1GP7, AL358852.1, PTEN,
NMI, PTPN2P1, RP11-974F13.1, S100Z, CCDC171, SNX4, VNN3P, CEP135, PRR27, HMGN2P46, ANKRD10, RP5-1041C10.3, AL360294.1, HFE, CHORDC1, RIPK2, GALR1, TPH2, ZBP1, GPATCH8, TRPM8, DCLRE1C, RPF2P1, RP11-307A17.2, TLL2,
AC005176.2, WTAP, RP11-1016B18.1, GLIPR1L2, CLIC1P1, TAF8, GVQW1, FOXL2NB, PSMD9, ZKSCAN7, RP11-520P18.1, ZNF674, RP11-39E3.5, ALG10B, ZNF577, RP11-626A5.2, PPM1A, HAPSTR1, RP11-638L3.4, SCNM1, AFG2A, AC005281.1, ANKRD44, CCDC32, C1orf56,
SYCE3, PLD6, LINC00674, AADAT, FBXO25, LDHAL6CP, CATSPERG, SLC35A1, MEAF6, SDF2, ZNF716, POU5F2, VENTX, BLACE, RP5-1000K24.2, HMGN1P8, SRSF3, MCEE, CTC-527H23.1, YWHAQP5, RPL7P33, RP11-548K12.1, RP11-54C4.2, SIM2, RP11-196I18.3,
GPBP1, RRN3P1, OLA1P3, FUT2BP, METTL6, NANOS1, ZNF99, EIF4BP2, RP11-176H8.3, RPL21P50, ASZ1, TMEM236, ARHGAP25, AKR1C6P, CD58, FBXO36, ZNF81, RP11-362F19.2, RP11-234B24.6, BROX, RP11-568K15.1, SPCS2P4, LINC02898, MT-CYB, MCOLN3,
AL365202.1, CTD-2245F17.3, PPP5D1P, MTFMT, RP11-147L13.7, ZNF611, RP11-515E23.1, ADAT1, CHP1, ADAM3A, RP11-109N23.5, RPF2, SRSF7, TMEM213, RPL7P16, TMA16P2, ODAPH, CTC-459F4.6, PCF11, LSMEM1, FBXO27, PRELID3B, SWSAP1, IZUMO2, PDS5B
